Transcription factor: RBPJ (recombination signal binding protein for immunoglobulin kappa J region)
Species: Homo sapiens
Database: ChEA3 tissue library, all tissues
Content: genes co-expressed with the factor in samples of this tissue

Co-expressed genes (300):
RP11-517P14.7, SWT1, RP11-576N17.3, FABP7P1, TRAV38-1, UBR1, C3orf38, ATRX, RP11-46A10.6, SUCLA2P3, NFIB, CCND2, LRRC37A2, XRN2, MARCKS, FDXACB1, C3orf70, RPL36P18, DNTTIP2, RP11-724O16.1, RPL17P19, ZNF644, NUP35, ELAVL2, CTTNBP2,
HDAC9, KNOP1P2, TAF1A, NUDCD2, PTBP2, STMN1, OGA, POU5F1P6, ZNF347, SRSF6, ENAH, NUDT21, HCRTR2, ARFIP1, SRSF3, KLHL27, NFIA, SOX4, EFCAB7, RP11-266K4.1, PAPOLG, ZNF292, MORF4L1, FBXO11, SEMA3A,
ANKRD10, EML1, AASS, KATNA1, HINT1P2, ZCCHC4, GPRASP3, GAPDHP60, SLC35F1, RP11-218F4.2, MB21D2, ARF6, NASP, FAM117B, TMEM74, COX7BP2, DPYSL2, ZNF17, DNM1L, ADD2, ZMYM5, IVNS1ABP, OR7E126P, DHODH, ZNF195,
NDUFA9P1, RP4-635E18.9, C6orf62, PCDH15, RP3-509L4.3, SMARCAD1, SRPK2, WNT3, PLEKHA5, RAVER2, RBPJP6, NUDT3, SLC39A10, IREB2, FAM171B, TERF1, TMEM167A, HNRNPA1P6, ZNF37BP, NAE1, G2E3, SBNO1, FANCL, FLVCR1, CLIC4P1,
HIBCH, SRP68P3, KLHL28, CCDC90B, RP11-115C21.4, SCUBE1, PRICKLE2, SLC30A7, YWHAZP7, RP11-75L1.2, TEX10, MYNN, RFTN2, RPL7P11, MMS22L, HMGB1P14, TTC39C, ZNF454, ZNF286A, NOL8, PRPF40A, DCX, USP1, CDK17, RP4-633I8.3,
WNK3, MAPK1IP1L, ACTG1P10, RP11-312J18.3, N4BP2, LRRTM4, DMTF1, NANOG, SKIDA1, SINHCAF, ZFP42, GOLT1B, ACVR2A, ST8SIA2, IQCF1, SALL1, CTD-2266L18.1, AGO1, PPAT, SUMO1, LCOR, NAA15, DNMT3A, TET1, AKAP9,
RP11-345I18.4, BCL11B, PHLDA1, CKS1BP7, NAA16, DOCK7, PHC1, RPP30, FAM124A, ZNF254, IDE, AMER2, UBE2N, ZNF326, RP11-44N17.1, DDX18P1, ZBTB44, L1TD1, THOC1, TIAM2, PHF10, ZNF100, CHORDC2P, MAGI2, USP44,
TTC17, TET1P1, PAFAH1B2, TIMM9P2, CTD-2331H12.8, SARNP, SHPRH, CACUL1, BCL11A, GPR85, MIR1915HG, SNX27, LDHB, POC5, NSMCE1, SLF1, SRGAP2B, ZNF286B, OSBPL9P4, ZNF677, DCLRE1C, TRIM59, HELLS, MBD5, RB1CC1,
AC011742.3, LDHAP4, CPLX4, MTF2, TSC1, AC138645.2, SKIL, SSB, TCF12, KRT222, GEMIN8, SUGT1, ZNF559, MLLT3, STXBP4, HECW1, HAUS1, ZNF66, RNGTT, LCORL, XRCC5, PSIP1, AP3M1, GRIK3, GLMN,
NLGN4X, SOX11, ADNP, SETD2, MTND4P10, SMC3, UBE2W, RCBTB1, RANP5, FAM184B, ZNF737, EIF4E, PGBD3, RPL7L1P10, PIGK, ZNF253, HSPD1P8, REST, NKTR, JARID2, HNRNPDL, ZNF256, HYCC1, RBMXL1, JADE1,
CXADR, ZC4H2, COQ3, SMN2, CERS5, SLC35A5, NUP107, ORC3, AP5S1, MTHFD2P1, MSH2, FER, RO60, SFR1, C11orf58, ZNF320, PSMB3P2, BZW1, PAPOLA, LMO3, RBBP6, ZNF626, VASH2, CTD-2021A8.2, ZHX1,
DERL2, LRRC49, ZNF8, ESF1, HDAC2, PRPF39, COPS8, RP11-571F15.3, BCAT1, LTV1, RASAL2, CWC27, DHX36, RPL9P32, AKAP11, STAM2, RPF2, SOX5, ZNF518B, ZNF826P, RP3-415N12.1, NDUFAF5, BLM, RAP2A, ZNF836
